Organism: Saccharomyces cerevisiae S288C
Source: Alliance of Genome Resources disease annotations
Evidence codes: IEA electronic annotation

Associated genes (1):
- NRE1: implicated via orthology, IEA based on SPR (Hsa)

Disease: sepiapterin reductase deficiency
A dystonia characterized by sustained muscle contractions with diurnal fluctuations, axial hypotonia, oculogyric crises, delays in motor and cognitive development and severe dopamine and serotonin deficiencies that has material basis in mutation in the SPR gene on chromosome 2p resulting in sepiapterin reductase deficiency.
Identifier: DOID:0111168
Synonyms: dopa-responsive dystonia due to sepiapterin reductase deficiency; DRD due to SRD; SPR deficiency; SRD
Parent terms: is a autosomal dominant disease; is a autosomal recessive disease; is a dystonia; is a inherited metabolic disorder; is a Psychomotor Disorders
